GeneRIF Biological Term Annotations
Organism: Homo sapiens
Source: Harmonizome
Statements describing functions of genes distilled from biomedical publications

s597: INS, INSR
constricted: DRD4, MIR221
mrm1: MRM2, MRM1, MRM3
  mitochondrial rRNA methyltransferase 1 homolog (S. cerevisiae).  (NCBI Entrez Gene Database, 79922)
mir520e: MAP3K14, MIR520E
lips: ACTA2, ENG, GAD1, GAD2, VEGFA
ppi1: PLN, PPP1R1A
mir501: LAMTOR5, MIR501
t53i: SH2D1A, SLAMF1
pabp1: DDX3X, EIF4E, KHDRBS1, PABPC1, PABPC4
k20: FBP2, KRT20, TNF, NSD2
nosip: NOS3, NOSIP
  nitric oxide synthase interacting protein. The protein encoded by this gene may modulate the activity and localization of nitric oxide synthase (endothelial and neuronal) and thus nitric oxide production. Alternative splicing results in multiple transcript variants that encode the same protein. [provided by RefSeq, Aug 2012] (NCBI Entrez Gene Database, 51070)
neuroprotectin: ALOX5, ATXN1, BCL2L1, PPP2CA, VEGFB
turcica: PITX2, VSX1
aloe: IL1B, MMP9, NLRP3
acanthosis: ACE, FGFR3, IL1R1, IL23A
glycyl: CD40, CD40LG, GARS1
pp1ci2: GSK3B, PPP1R2
exo70: ARFGEF2, CAV1, CDH1, EXOC7, PIP5K1C
isomerism: GDF1, HAND1, NKX2-5
craniometaphyseal: ANKH, GJA1
externally: GZMB, TMSB4X, TP53, VEGFA
h3n2: FBL, NUCLEOLIN, SFTPD
fissure: NOD2, SOX2, YAP1
hid: FADD, HDAC2, SIN3A
gonadotroph: CLU, CYP11A1, FOXL2, PTTG1
klhl1: CACNA1A, KLHL1
  kelch-like family member 1. The KLHL1 protein belongs to a family of actin-organizing proteins related to Drosophila Kelch (Nemes et al., 2000 [PubMed 10888605]).[supplied by OMIM, Feb 2010] (NCBI Entrez Gene Database, 57626)
six3: MTA1, NR4A3, SHH, SIX3, TGIF1, ZIC2
  SIX homeobox 3. This gene encodes a member of the sine oculis homeobox transcription factor family. The encoded protein plays a role in eye development. Mutations in this gene have been associated with holoprosencephaly type 2. [provided by RefSeq, Oct 2009] (NCBI Entrez Gene Database, 6496)
l29: MDM2, RPL11, RPL29, RPL30, RPL5
xerostomia: HRH1, MUC5B, XRCC3
  Dryness of the mouth due to salivary gland dysfunction. (Human Phenotype Ontology, HP_0000217)
abca: ABCA1, ABCA3, CSNK2A1
